Gene list: Carcinoma, Endometrioid
Species: Homo sapiens
Database: Harmonizome dataset DisGeNET Gene-Disease Associations
Link: https://www.disgenet.org/browser/0/1/0/C0206687
Set type: disease
Association: gene-disease associations curated from genetic association studies
Measurement: genetic association by data aggregation from genome-wide association and other genetic association studies

Genes (207):
GABPA, HMOX1, AFDN, GATA3, PTPN7, IL10, SUB1, SPARC, S100A6, PXN, PTEN, MRC1, PARP1, SMARCA4, CXCR4, MUC2, HMGA1, CLDN4, MCL1, DCC, EPHB1, BRAF, DEPTOR, CD200R1, PIK3CB,
CDH2, CTLA4, HNF1B, ABCC1, EMSY, ALCAM, ING4, MSH3, KIT, FSD1, S100A1, CLDN2, ZNRD2, CCNL2, BCL2, MAP2K7, PCDH10, HRAS, RPP14, SFRP5, SCGB2A1, ENO2, AR, HSP90B1, HCRT,
RUNX1, PIK3CG, AQP1, NAPSA, PGR, IGF2BP3, OLFM4, GALNT6, GOLPH3, NOTCH2, GINS3, CCNE1, ENC1, ERBB2, MCM2, SFRP1, TMED7-TICAM2, KRAS, LHCGR, VDR, BRCA2, ESR2, OVGP1, PIK3CD, IMMP2L,
SOX17, EPM2A, DNMT3A, PIK3CA, MSLN, ARID1A, SPPL3, CCNA2, MSI1, HCRTR2, CLDN3, PSMD9, MUC16, FSD1L, MDM4, MLH1, ESR1, SF3B6, FBXW7, ADIPOR2, DNMT3B, MRE11, L1CAM, MSH2, DENND1A,
DCTN6, PAK1, CXCL14, TYMP, NFE2L2, LPAR3, TNF, BCAR1, ACTN1, CCNB1, IGFBP3, CIP2A, EML4, IFI27, DEPDC1, MMP2, CAVIN2, SLC6A2, ALDH1A1, JUNB, HOMER2, CTNNB1, NDRG1, MUC5AC, SMARCB1,
KLK6, MSH6, IL6, CCN1, LAMC1, SMARCA1, ASS1, CDH1, EGFR, SPEN, NDC80, PAX2, IGF1R, HIF1A, APC, CLU, TMED7, DNMT1, S100A9, TICAM2, RBP1, EMG1, LAMTOR2, SIRT4, HP,
AMH, TIMP2, EZR, CDCP1, CLDN7, RASSF1, NEDD9, TERT, TACSTD2, CXCL12, CDKN2A, NKX2-1, MET, RELB, PRKAA2, ADSL, GRP, IL2RA, CDK2AP2, PCNA, IRF1, AHR, ELAPOR1, SLC2A1, BRCA1,
KLK4, CIC, TTF1, SCO2, FOXC2, MYOF, DUSP1, NME1, CD24, POLE, TP53, PAX8, CD274, MAP2K4, ENG, ALK, ADIPOR1, SHBG, IL4I1, WT1, ETV5, SPP1, IGF2BP2, ADIPOQ, PPP2R1A,
DAPK1, ZEB1, TWIST1, ELK3, TGFB1, GPC3, S100A4
